Organism: Homo sapiens
Source: Harmonizome dataset CCLE Cell Line Gene Expression Profiles
Set type: cell line
Association: gene-cell line associations by differential expression of gene across cell lines
Measurement: gene expression by microarray

High expression (245):
GPALPP1, PSMA3, CLIC1, FKBPL, DONSON, LRRC61, BORA, CCDC90B, FKBP3, BBS5, BCL7C, TEAD4, CGRRF1, NELFE, TEFM, SUMO3, AP4S1, ACTRT3, ZAR1, GMFB, CCNQ, ATP6V1D, CDK1, ARPC2, CRYZL1,
TP53RK, FBXL3, FANCG, CUL5, MRPL39, MCFD2, COPS4, UQCC3, EIF5, GUK1, TSR3, PCBD2, TGM2, SNHG29, NDUFAF8, SFTA1P, TCFL5, CCNG1, TCEA2, TOGARAM1, TEX30, TMEM50B, PSMA7, NUDT15, TRMT5,
KISS1, HIKESHI, SVIP, ISLR2, BDNF-AS, PRKAG2, MRPL3, SLCO1B3, BOLA3, KPNA4, LRR1, ARL2BP, MRPL1, CNOT7, EDDM3B, LINC01148, TFPT, ECSCR, OXNAD1, LOC100505776, ITGB1BP1, LOC100506929, FAM216B, POLDIP2, TXNDC9,
PIGW, HAT1, SUCLA2, PRADC1, ERCC2, SLIT2-IT1, MRPS22, TPRKB, TSNARE1, ZNF185, AURKC, NPHP1, GOLGA5, IAH1, DPM1, ZNHIT3, USP16, MNAT1, COPRS, CDKN3, ARHGAP23, ABHD16A, TRAF4, ZNF205, KIF18A,
ZNF544, SMC6, ZIM3, PLCD3, RLN3, PCID2, SCFD1, RPAP3, RANBP17, VTI1B, SDHD, DNAJB7, LOC100506271, ZNF211, DDX60L, CCDC83, ISCA2, TMEM126B, DMAC2L, HSPA14, ZNF584, BAD, NLE1, MRPS23, ZNF8,
SYT15, CCDC85C, WNT16, CCRL2, BCL2L1, UTP18, CCDC112, LTN1, LILRA1, SLFN12, MRPL52, ERI1, CEP20, TRAV12-1, TREML4, ZW10, ZNF174, KRTAP3-3, RRM2B, CWC15, TOGARAM2, MIR31HG, CALB1, CTNNAL1, VAMP5,
RPL23, MGAT2, PTS, ARHGEF26-AS1, GTF2H4, PPM1F, THOC6, CSNK2B, OSGEP, SLC38A6, STAG1, ABHD13, PRKRA, BLOC1S2, WDR20, SNTA1, NFKBIL1, ZNF488, SCO2, SETD9, PTPMT1, COPS5, COPS9, BPI, EVI2A,
CADM4, TAP1, TNFRSF10C, SIVA1, CFAP299, LOC644135, NF2, TACO1, TBX19, NUDCD1, NEDD8, FCF1, ACER3, PRPF40A, HPRT1, PPP2R3C, LOC286059, SLC35G2, NAA10, COA8, NDUFAF7, KRABD1, ITPRID2, SNX6, R3HCC1,
SOX7, RAB9BP1, APOM, RPS21, ZNF274, PAPOLA, PLA2G7, LOC100129617, RPS19BP1, NKAIN3, CMSS1, PUS7L, HEATR3, RPE, C1orf220, RASL10A, DEK, ATP5F1C, FLYWCH2, ZNF830, SYNE3, HMBS, NDUFAF5, APOA1, ANAPC10,
FGF4, TK1, EIF5A2, MATN3, CNIH4, SPC25, TRIAP1, MMEL1, UTP6, ADSL, CENPQ, CINP, RC3H2, CSKMT, RAD51AP1, GPATCH11, UNC13D, GGNBP2, SUSD2, NOL11

Low expression (185):
TRAT1 MNT ZFAND5 VPS13A PEBP1 WDR44 PPP1R14A DCX DRD1 SPPL3 RERE ATP2A2 INTS3 UBQLN1 SLC19A4P XKRX PRRC2B TERB1 ZBTB33 DYRK1A HMGCR UBE3B CNGA3 MBD6 USP20
CXXC1 BSDC1 LEMD3 KDM6B SIGLEC10 PUM1 HMGCS1 ANKRD17 GOLPH3 WEE1 BCOR DLGAP2 HUNK WDR48 ANKRD18A TRAFD1 MARS1 MAP2K5 CTR9 HEATR5B GCN1 TCF24 OS9 NDST4 SRC
APBB3 EDARADD SREBF2 SCD EP400 LPCAT1 HLCS VPS13C NIPBL HDAC6 OVOL3 C22orf46P ATP7A IFNA2 LOC100289092 VPS39 PRPF8 CLSTN1 ACOT12 IK UBE4B HMG20A APOH KIAA0319L TULP4
HCFC1 TMEM102 KNCN CLRN3 SETD1B TSC1 TMEM52B TECPR1 PDCD4 MIA3 UBA1 ORM2 PNRC1 HYOU1 SNTN CCDC54 PSAP WDR7 HTR5A INSIG1 DHFR2 ANKS1A MXI1 KATNIP SLC27A6
CRIPAK SART3 LOC100422737 DKK2 MARCHF6 MS4A8 TENT5C SLMAP VGLL2 MED12 LMO3 USP9X MAEL POGZ FAM53C RUNX1T1 DEGS2 MED14 CLCN3 GIGYF2 TAAR9 DNAJC16 ACTMAP IVNS1ABP RNF44
SPDYA GLI4 HDHD2 CCDC159 HERC2 PBXIP1 MRPS27 AK9 SF1 SIGLEC9 AGL CIAO3 SIN3A ANKRD31 LOC100507462 ULK1 PIAS1 LOC100507564 TMEM175 SPANXA2-OT1 RTN4R RNF111 EIF3A DMXL1 PCDH18
NPTN LDHB BRD3 TBC1D24 B3GAT3 CDH19 NKRF SLC26A9 CNGB3 CRABP1 MED18 LCN10 ZSWIM7 RNF10 ERP29 ZNF490 BRWD3 NPTX2 TNRC6B CLCN6 FAAP24 SEC16A DOLPP1 PELP1 WWC3
NAGLU GANAB GOLGA2 ATXN2 LOC100506107 LINC00327 NUP214 EFL1 SLITRK4 EIF4G1

Gene set: SW1990
